Gene-disease associations from all sources, text mining included, DisGeNET
Organism: Homo sapiens
Each line gives the genes, then the name.

KIT -> adult acute myeloid leukemia with inv(16)(p13;q22)
CD38 -> adult chronic myelogenous leukemia
KLRD1, ASRGL1 -> adult nasal type extranodal NK/T-cell lymphoma
WDR35 -> airway disease restrictive
ALDH2, ADH1B, AVP, AKR1A1 -> alcohol flush reaction
FLG, UCP2, XRCC5 -> alcohol sensitivity
DOCK8 -> allergy chronic
DSP, FOXN1, HR -> alopecia congenita
TREH -> alpha, alpha-Trehalase deficiency
SERPINA1, SELENOS -> alpha-1-Antitrypsin Deficiency, Autosomal Recessive
A2M -> alpha-2-Macroglobulin Deficiency
AFP -> alpha-Fetoprotein Deficiency
IDUA, RPS27, TTK, MPEG1 -> alpha-L-Iduronidase Deficiency
MAN2B1, MAN2C1 -> alpha-Mannosidosis
HBA1, HBA2 -> alpha^+^ Thalassemia, deletion type
COL2A1, HNRNPK, KCNMA1, KCNMA1-AS1 -> amniotic fluid meconium stained
SST -> angioectasia
CDC42 -> anxiety acute
CMA1, EPO, CCL21 -> aortic stenosis symptomatic
LGI1 -> aphasic
APOC2, APOC4-APOC2 -> apolipoprotein C-II (Wakayama) phenotype
TSPO, DPP4, HLA-B, DEF6, TRAPPC9 -> back pain mechanical
CYLD -> basaloid carcinoma of the anus
SIK3, APOA1-AS -> beta-Endorphin measurement
MANBA, SGSH -> beta-Mannosidosis
CFTR, HNF1B -> bilateral agenesis
MS4A1, KRT20 -> bilateral testicular swelling by history (symptom)
PREPL -> biotin-[acetyl-CoA-carboxylase] ligase activity
CACNA1C -> bipolar type I disorder
ESR2, FANCB, NGF, NME2, NME1-NME2 -> bladder symptoms
FLI1, FLII, CD99 -> blastema predominant Wilms tumor
ATP2B2, PAH, PRODH, ASPG -> blood phenylalanine measurement by Guthrie microbiologic assay
VEGFA -> brain hemangioma
PRL -> breast fullness
DSG1, EDNRB, EDNRA, AGR2, SELENOO -> bullous staphylococcal impetigo
EGF, AR, FN1, SOX9, TNFSF11 -> calcifying aponeurotic fibroma
TP53, BCL2 -> carcinoma of the renal pelvis and ureter
MMP2 -> carcinoma sarcoma
EGFR -> carcinosarcoma of lung
AVP, PPARG -> cardiovascular problem
